Transcription factor: nhr-85 (Nuclear hormone receptor family member nhr-85)
Species: Caenorhabditis elegans
Database: TFLink, small- and large-scale evidence

Targets (403):
npp-18, rpl-36, ubql-1, spc-1, pcmd-1, ekl-4, nhr-21, rsl-24D1, sto-4, sqd-1, zyg-11, snx-17, iff-2, fum-1, nhr-19, gcy-33, emb-1, eif-3.B, wdr-46, mif-4, cyp-13A2, nhr-57, pqn-59, klc-1, ttc-7,
pdhk-2, hsp-1, ref-2, nhr-168, egl-30, rab-18, sas-5, pcrg-1, rab-7, rsp-2, rpl-7A, btf-1, col-10, eif-3.C, peb-1, wdr-5.3, cee-1, col-42, dnj-14, jmjd-1.2, hsr-9, hsp-3, cox-5A, cyc-2.1, vps-32.1,
mig-5, ahsa-1, mvk-1, sma-2, smr-1, mex-1, cest-5.1, tbc-6, txdc-12.1, mct-4, mppb-1, rpl-35, pdi-2, rpl-22, ska-3, nhr-94, dhhc-7, col-63, mev-1, snb-1, nhl-2, tre-1, fipr-22, rpl-3, hda-11,
rpb-11, cox-6A, dnsn-1, atf-6, epg-7, ced-5, rpl-11.2, pmk-2, fipr-21, nhr-34, rpa-2, cls-2, nurf-1, rps-19, tba-2, ppm-1.A, prp-19, spl-2, ari-1.4, rsp-1, rps-12, ugtp-1, eef-1A.1, his-3, zip-4,
lpd-9, eel-1, alh-1, nhr-87, mdt-19, rpoa-1, mrt-2, ctf-4, rbg-3, sma-9, copz-1, elt-1, npp-3, smcr-8, efl-1, cct-1, nol-58, scpl-3, rpl-23, elo-1, hlh-30, rps-20, tmem-107, ztf-7, txt-5,
ifet-1, pbs-1, nhr-152, tdo-2, cest-24, tlp-1, sym-4, col-117, nhr-105, cebp-1, myrf-2, epc-1, icd-1, pms-2, col-147, ndx-6, atp-1, ttc-36, aakg-5, bet-2, fbxa-90, maa-1, akap-17A, arrd-19, lin-39,
crt-1, aco-2, srp-7, epn-1, ndk-1, top-2, ubc-3, eef-1B.1, skn-1, mre-11, drr-2, rpl-6, hst-2, syx-5, pafo-1, let-70, cdk-5, nhr-142, nhr-68, his-24, jun-1, bag-1, pinn-1, vps-25, mek-5,
col-144, nac-1, cyn-4, nhr-85, mtm-3, tpa-1, mcu-1, ears-2, mics-1, larp-1, nspe-8, tag-281, attf-2, wrm-1, fln-2, sas-4, eef-1G, srh-2, rps-23, rfc-4, nuo-1, sec-15, snr-4, grd-10, mog-4,
pph-4.1, dhhc-4, coa-3, mcm-4, cdc-48.1, col-142, din-1, col-166, mtcu-2, lin-28, allo-1, ifbp-1, taf-4, set-16, irld-6, lin-46, vha-12, rpl-24, mut-15, kel-3, grd-3, hat-1, wip-1, malt-1, dnc-3,
ima-2, spe-46, smu-1, his-2, rde-2, pdi-3, fasn-1, sir-2.2, tag-340, dnj-29, adh-1, tomm-20, fib-1, tag-280, htz-1, alg-1, trap-3, zfp-3, dad-1, jmjd-4, hlh-11, fip-5, snr-3, nhr-25, wve-1,
ceh-38, clsp-1, cnk-1, mua-6, trap-2, metl-1, gmps-1, pabp-2, ify-1, cct-8, inx-13, sta-2, fce-2, wdr-23, thoc-5, hil-7, rps-14, pak-2, his-1, lron-10, icd-2, lin-54, pdi-6, piit-1, apb-1,
sec-61.G, imb-3, ant-1.1, ddp-1, dnj-9, fah-1, slrp-1, tag-124, ile-2, ntl-2.1, serp-1.1, rps-24, mcrs-1, akap-1, vab-10, sec-24.1, cap-2, tag-52, unc-23, rps-3A, erh-1, cav-2, rpsa-1, scc-2, mdt-6,
cpn-3, ubc-25, wwp-1, rbd-1, set-26, abcf-2, nhr-119, haf-3, swp-1, lgg-1, rps-4, romo-1, oga-1, hpr-17, spat-3, ntl-11, cept-2, rpl-18A, vps-60, pfd-6, hgo-1, rps-15, ttr-15, rme-4, cids-2,
hsp-90, mrps-7, fust-1, rpl-15, hpr-9, mup-4, ipla-6, lig-4, swsn-3, hsp-60, rsp-5, osgl-1, pkg-2, lin-9, mrpl-28, col-103, ccch-3, rbr-2, lgg-2, glit-1, ucr-2.1, lbp-9, set-21, par-2, ogt-1,
nlp-34, gst-42, tatn-1, dpm-3, clu-1, rps-28, W01C8.5, hir-1, sec-61.B, his-4, sco-1, rpl-12, eef-2, rpl-41.2, lin-53, rps-10, dpy-23, pcn-1, fld-1, myrf-1, tasp-1, nspc-17, rpl-36A, grd-13, tub-2,
nra-2, alg-5, nhr-32, cbp-1, tmem-131, cyn-10, ppk-3, ptr-6, nlp-29, ints-4, set-4, nlp-31, ceh-20, vig-1, wapl-1, kbp-4, mrpl-55, scyl-1, nos-3, rps-26, phip-1, syf-2, dnj-13, cpz-2, umps-1,
cox-5B, ccar-1, suox-1
